Pelvic inflammatory disease, NOS
Homo sapiens, Enrichr library PheWeb 2019

Set type: genes mapped to variants associated with a trait
Resource: http://pheweb.sph.umich.edu/

Genes (13):
RTN1 DOCK1 VPS37C NCAM2 SPRY2 WDR76 ALOX5 ZNF710 NAT1 TMEM174 SEPTIN5 OR13A1 RP11-497E19.2
